# CUUUGAC

Organism: Sus scrofa
Source: miEAA, miRBase Seed family mature

microRNAs (1):
- ssc-miR-9844-3p
